Transcription factor: SIX3 (SIX homeobox 3)
Species: Homo sapiens
Database: ChEA3, ARCHS4 co-expression library
Content: the 300 genes whose expression follows the factor's most closely across public RNA-seq samples

Co-expressed genes (300):
USF1, CT45A2, CT45A3, RPL31P59, DPP6, EFNA5, EIF5AL1, UGT1A8, ATAD3C, MAGEA2, IRF2BPL, RPL31P11, RPL12P33, RNF39, FGF23, CT45A5, MAGEA3, LCMT2, RO60, RPL21P131, NUTF2, GDE1, PPDPF, MRPS23, KCNJ3,
CNNM2, GAPVD1, RPS3AP44, ATP5F1EP2, CHRNE, GRIN2D, GCSH, TFAP2A, CCDC74BP1, SRPK3, GMFB, SEC61G, VGLL1, COX17, TSEN34, NEUROD2, NABP1, LIPH, HOXB7, MTATP6P2, CLDN11, SH2D7, MAFF, POPDC3, KRT18P21,
RPSAP48, RPS6KA6, RPL21P126, SEC63P1, NFIC, SF3B4, EEF1A1P31, GADD45GIP1, CSAG1, TXN, INHBB, PSMD7, SLITRK5, SLC30A7, SHOX, PFDN4, COX20, KCNJ2, ZNF688, MAGEA12, DND1, FMR1NB, CMIP, PAQR7, CMC2,
ZBTB46, ATP5MF, GDPGP1, POLR2K, EIF5A, UPF3B, NMD3, ELOC, PRICKLE4, POLR2L, LENG9, RPS3AP4, SPATA17, NEDD4L, HEPACAM, SLC60A2P1, CD47, CALM1P2, MARVELD3, OR7E14P, GABBR2, RPS3AP47, TMEM139, YWHAB, MTND5P7,
RPL37P6, CADM1, ZBTB7A, MT-CYB, NUFIP1P1, PIAS2, MEA1, CBX4, OLA1, PTGDR2, EXOSC6, COX7B2, SLC39A4, STK33P1, MALSU1, CSAG3, DNMT3A, FAM120C, DUT, ARHGEF26, KRT18P3, KRT18P43, NDUFB4, SLC5A2, CHRAC1,
USP8, PPM1K, HNRNPUL1, HOXC10, ZNRF1, SLA2, LRRC69, CLCC1, RPL13AP3, MGAT2P2, EI24, BMPR1B, HMGN1P26, PHKG1, RPS3AP26, RWDD1, KRT18P51, SDC3, BRIX1, RPRD2, UBE2A, OR4N3P, PCDHB1, MSR1, PASD1,
RPL12P15, CIMIP2A, CACNA1A, KARS1, RPLP0P2, RPL12P38, KIAA1143, SNRPEP2, RIT1, HSPE1, FGF8, PRKAR2A, RPF2, UBE2T, RAB12, NDUFB6, CPEB1, LTB4R2, TTC39C, TIMM8B, RPL15P2, AHDC1, RTL8A, FAM184B, CENATAC,
PRRG3, MEX3D, RPL21P42, PDGFA, KCNJ15, MYO10, PPM1N, PLEKHA3, UBE2N, TRMT112, MIX23, TNFSF13B, RPL31P35, CWC15, NACA4P, RPL12P35, BACE2, KAT7, CNOT7, GPR85, EBNA1BP2, PARD6B, MRGBP, SREK1IP1, BOLA3,
SAMD11, PCLAF, P2RX5-TAX1BP3, LIN52, UBE2D4, LSM5, MGAT2P1, COA6, SCIN, CIRSR, MRPL34, CRIPT, ATXN2, ZDHHC9, UGT1A10, POLR3H, UBE2C, UGT1A7, PPIA, ZNF302, PDCD5, RPL21P2, SNRPG, ZNHIT1, COX5A,
HMGN1P14, ZCRB1, CKAP2L, CATSPERH, NSUN5P2, UQCRB, TAF10, MIA2, PSMA5, CENPA, MT-ATP6, CTAGE15, DHX33, AP4M1, RPS3AP49, NTNG1, SLITRK4, RPS20, COX7B, GJA5, GTF2A2, PKN3, MRPL36, HPCA, EIF2S2,
CLVS1, GRIN3B, RPL37, GATAD2B, CDC42SE1, FAF1, RPL12P11, ERCC4, RPL12P10, MT-ND6, MTND5P6, TTF1, RAD52, PARD3, RPL35P1, FOXP1, NQO1, GAPDHP72, TRIM16L, MTHFD2P1, NOCT, SNRPB2, RPL31P28, RPS17, HACD1,
TUSC1, HMGB1P13, RPS17P2, LANCL2, ZNG1C, ARID3A, HOXC6, CMSS1, NEUROD1, MRPL14, NOG, RAD1, PMFBP1, SRGAP1, PFN1P2, ALG3, MYO15A, ZNF280B, EMP2, RPS26, IGLJCOR18, MRPL30, RNF114, IMMP1L, DNAJC21
